microRNA set: IL17RB
Species: Homo sapiens
Database: miEAA, miRTarBase mature

microRNAs (38):
- hsa-miR-5586-3p
- hsa-miR-6720-5p
- hsa-miR-7703
- hsa-miR-1827
- hsa-miR-759
- hsa-miR-6511a-5p
- hsa-miR-6893-5p
- hsa-miR-26b-5p
- hsa-miR-4797-5p
- hsa-miR-4701-3p
- hsa-miR-6512-3p
- hsa-miR-940
- hsa-miR-3120-5p
- hsa-miR-215-5p
- hsa-miR-192-5p
- hsa-miR-6742-3p
- hsa-miR-542-3p
- hsa-miR-6849-3p
- hsa-miR-155-5p
- hsa-miR-4768-3p
- hsa-miR-6125
- hsa-miR-766-3p
- hsa-miR-6888-3p
- hsa-miR-508-5p
- hsa-miR-1910-3p
- hsa-miR-6808-5p
- hsa-miR-3714
- hsa-miR-4722-5p
- hsa-miR-661
- hsa-miR-6736-5p
- hsa-miR-3664-5p
- hsa-miR-4793-3p
- hsa-miR-6776-5p
- hsa-miR-4649-3p
- hsa-miR-1262
- hsa-miR-4738-3p
- hsa-miR-605-3p
- hsa-miR-2467-3p
